Organism: Homo sapiens
Source: miEAA, GO Annotations indirect mature

microRNAs (2):
hsa-miR-215-5p, hsa-miR-30a-5p

microRNA set: dichotomous subdivision of terminal units involved in ureteric bud branching (GO:0060678)
